microRNA set: myosin II head/neck binding (GO:0032034)
Species: Homo sapiens
Database: miEAA, GO Annotations indirect mature

microRNAs (29):
hsa-miR-1236-3p, hsa-miR-124-3p, hsa-miR-137-3p, hsa-miR-192-5p, hsa-miR-21-5p, hsa-miR-30a-5p, hsa-miR-30e-5p, hsa-miR-3140-3p, hsa-miR-3148, hsa-miR-3164, hsa-miR-3617-5p, hsa-miR-4261, hsa-miR-4462, hsa-miR-452-3p, hsa-miR-6079, hsa-miR-617, hsa-miR-641, hsa-miR-6505-3p, hsa-miR-6515-3p, hsa-miR-676-5p, hsa-miR-6817-3p, hsa-miR-6820-3p, hsa-miR-6873-3p, hsa-miR-7110-3p, hsa-miR-877-3p,
hsa-miR-888-5p, hsa-miR-890, hsa-miR-944, hsa-miR-95-5p
